# A1BG-AS1

Organism: Homo sapiens
Source: Enrichr library lncHUB lncRNA Co-Expression
Set type: genes whose expression correlates most with the named gene across public RNA-seq samples
Resource: https://amp.pharm.mssm.edu/lnchub/

Genes (100):
PIPOX, CYP4A22, AMBP, SLC10A1, RDH16, LPA, C6, CFHR1, CA5A, HPX, SLC38A4, ARG1, FTCD, SERPINA10, C5, ACOT12, ITIH3, CFHR2, ALB, PROZ, ABCG5, APOC4, MST1, F2, F12,
SLC27A5, SERPIND1, AGXT, CYP2C8, MBL2, MAT1A, F11, GLYCTK, SLC2A2, RBP4, SERPINA11, SAA4, SLC22A7, HAO1, HAAO, PON1, SLC13A5, ABCG8, IL27, GYS2, AFM, F13B, PLA2G12B, A1BG, HPR,
APOA5, ANGPTL3, C8A, MASP2, LEAP2, SLCO1B1, PGLYRP2, CYP4F2, CPN2, HP, SERPINA2, C8B, APOC3, ABCB4, ASGR2, HSD17B6, SARDH, SERPINA4, OTC, C4BPB, PLG, PLGLB2, F7, PLGLB1, ITIH4,
SERPINC1, TFR2, ADH1A, ANG, CYP2C9, APOH, SERPINF2, ITIH1, ASGR1, CYP8B1, C8G, APOF, F9, ADH4, VTN, A1CF, GCKR, INHBC, SLC38A3, PROC, UPB1, KLKB1, CPB2, SLC25A47, UGT2B10
